# L-histidine import across plasma membrane

Organism: Pseudomonas aeruginosa PAO1
Source: Gene Ontology annotations
Aspect: biological process
Evidence codes: IMP mutant phenotype

The directed movement of L-histidine from outside of a cell, across the plasma membrane and into the cytosol.

Genes annotated directly (1):
- PA5504 (D-methionine ABC transporter): involved in, IMP PMID:18833300

Identifier: GO:1903810
Synonyms: L-histidine import into cell
Parent terms: is a L-histidine transmembrane transport; is a amino acid import across plasma membrane
